blood island
Mus musculus, Alliance of Genome Resources curated wild-type expression

Identifier: EMAPA:16115
Parent terms: part of yolk sac mesoderm; part of yolk sac mesenchyme
Aspect: anatomical structure

Genes expressed here (66):
- Abcg2 (ATP binding cassette subfamily G member 2 (Junior blood group)): (TS13, RNA in situ) PMID:14697368
- Ablim1 (actin-binding LIM protein 1): (TS11, RNA in situ) PMID:20487527
- Aff1 (AF4/FMR2 family, member 1): (TS13, RNA in situ) PMID:9365243
- Ahnak (AHNAK nucleoprotein): (TS11, immunohistochemistry) PMID:14516657; (TS11, RNA in situ) PMID:11284963
- Brpf1 (bromodomain and PHD finger containing, 1): (TS13, knock-in reporter) PMID:24646517
- Ccnd3 (cyclin D3): (TS12, RNA in situ) PMID:9603423
- Cd34 (CD34 antigen): (TS12, immunohistochemistry) PMID:9310481; (TS12, RNA in situ) PMID:9310481; 4 more
- Cited2 (Cbp/p300-interacting transactivator, with Glu/Asp-rich carboxy-terminal domain, 2): (TS12, RNA in situ) PMID:9533950; (TS11, knock-in reporter) PMID:15750185; 1 more
- Cited4 (Cbp/p300-interacting transactivator, with Glu/Asp-rich carboxy-terminal domain, 4): (TS12, RNA in situ) PMID:12504852
- Cnbp (cellular nucleic acid binding protein): (TS12, RNA in situ)
- Dppa3 (developmental pluripotency-associated 3): (TS13, immunohistochemistry) PMID:22019303
- Egfl7 (EGF-like domain 7): (TS13, knock-in reporter) PMID:9986727; (TS12, knock-in reporter) PMID:9986727; 1 more
- Eomes (eomesodermin): (TS11, knock-in reporter) PMID:33420489
- Epb42 (erythrocyte membrane protein band 4.2): (TS12, RNA in situ) PMID:9427728
- Epo (erythropoietin): (TS11, immunohistochemistry)
- Epor (erythropoietin receptor): (TS11, immunohistochemistry); (TS13, RNA in situ) PMID:9328451; 1 more
- Erg (ETS transcription factor): (TS11, immunohistochemistry) PMID:20030844
- Flt1 (FMS-like tyrosine kinase 1): (TS11, knock-in reporter) PMID:8875071; (TS12, knock-in reporter) PMID:8875071
- Fn1 (fibronectin 1): (TS13, immunohistochemistry) PMID:23658024; (TS12, immunohistochemistry) PMID:8306876
- Foxf1 (forkhead box F1): (TS12, RNA in situ) PMID:11124112
- Foxh1 (forkhead box H1): (TS12, RNA in situ) PMID:10678167
- Gata1 (GATA binding protein 1): (TS12, RNA in situ) PMID:9028937; (TS13, immunohistochemistry) PMID:12393529; 1 more
- Gcnt2 (glucosaminyl (N-acetyl) transferase 2): (TS12, immunohistochemistry) PMID:1964408
- Hba (hemoglobin alpha chain complex): (TS13, RNA in situ) PMID:16263786
- Hba-x (hemoglobin X, alpha-like embryonic chain in Hba complex): (TS13, RNA in situ) PMID:16263786; (TS13, RNA in situ) PMID:17932251
- Hbb-b1 (hemoglobin, beta adult major chain): (TS13, RNA in situ) PMID:16263786
- Hbb-b2 (hemoglobin, beta adult minor chain): (TS13, RNA in situ) PMID:16263786
- Hbb-bh1 (hemoglobin Z, beta-like embryonic chain): (TS11, RNA in situ) PMID:11284963; (TS13, RNA in situ) PMID:16263786; 1 more
- Hbb-y (hemoglobin Y, beta-like embryonic chain): (TS13, RNA in situ) PMID:16263786
- Hhex (hematopoietically expressed homeobox): (TS11, RNA in situ) PMID:15302604; (TS11, RNA in situ) PMID:9389666; 2 more
- Ifitm3 (interferon induced transmembrane protein 3): (TS13, immunohistochemistry) PMID:23639725
- Ikzf1 (IKAROS family zinc finger 1): (TS12, RNA in situ) PMID:9560339
- Ikzf2 (IKAROS family zinc finger 2): (TS12, RNA in situ) PMID:9560339
- Inka1 (inka box actin regulator 1): (TS12, knock-in reporter) PMID:20175189
- Itga2b (integrin alpha 2b): (TS12, immunohistochemistry) PMID:15533817; (TS13, immunohistochemistry) PMID:12393529
- Jdp2 (Jun dimerization protein 2): (TS11, immunohistochemistry) PMID:27713415
- Kdr (kinase insert domain protein receptor): (TS12, RNA in situ) PMID:7647376; (TS12, RNA in situ) PMID:8223275; 6 more
- Lmo2 (LIM domain only 2): (TS12, RNA in situ) PMID:9028937; (TS11, RNA in situ) PMID:10631184
- Lrp2 (low density lipoprotein receptor-related protein 2): (TS12, immunohistochemistry) PMID:14983511
- Mmp9 (matrix metallopeptidase 9): (TS12, RNA in situ) PMID:8563023
- Mmrn2 (multimerin 2): (TS13, RNA in situ) PMID:14996434; (TS12, RNA in situ) PMID:14996434
- Ms4a3 (membrane-spanning 4-domains, subfamily A, member 3): (TS12, immunohistochemistry) PMID:15704002
- Notch1 (notch 1): (TS11, immunohistochemistry) PMID:17685488; (TS11, RNA in situ) PMID:8645602
- Pecam1 (platelet/endothelial cell adhesion molecule 1): (TS11, immunohistochemistry) PMID:11798067; (TS12, immunohistochemistry) PMID:7956830; 1 more
- Ran (RAN, member RAS oncogene family): (TS11, RNA in situ) PMID:11900983
- Rasip1 (Ras interacting protein 1): (TS11, RNA in situ) PMID:19272373
- Reln (reelin): (TS13, RNA in situ) PMID:9337136
- Ric8a (RIC8 guanine nucleotide exchange factor A): (TS11, immunohistochemistry) PMID:21069829
- Runx1 (runt related transcription factor 1): (TS12, immunohistochemistry) PMID:28322735; (TS11, immunohistochemistry) PMID:27389484; 2 more
- Runx2 (runt related transcription factor 2): (TS13, immunohistochemistry) PMID:27802172
- Runx3 (runt related transcription factor 3): (TS13, immunohistochemistry) PMID:27802172
- Sgpl1 (sphingosine phosphate lyase 1): (TS12, immunohistochemistry) PMID:23041657
- Slc39a8 (solute carrier family 39 (metal ion transporter), member 8): (TS12, RNA in situ) PMID:14613977
- Slc43a1 (solute carrier family 43, member 1): (TS13, RNA in situ) PMID:25872869
- Smox (spermine oxidase): (TS12, RNA in situ) PMID:22008794
- Sox17 (SRY (sex determining region Y)-box 17): (TS13, RNA in situ) PMID:19896480
- Sox18 (SRY (sex determining region Y)-box 18): (TS11, RNA in situ) PMID:10742113; (TS12, RNA in situ) PMID:10742113
- Sox7 (SRY (sex determining region Y)-box 7): (TS11, knock-in reporter) PMID:28577909; (TS13, immunohistochemistry) PMID:27802172
- Tal1 (T cell acute lymphocytic leukemia 1): (TS12, RNA in situ) PMID:9028937; (TS13, immunohistochemistry) PMID:8118024
- Tek (TEK receptor tyrosine kinase): (TS13, RNA in situ) PMID:1630810; (TS12, RNA in situ) PMID:7647376
- Tmem14c (transmembrane protein 14C): (TS13, RNA in situ) PMID:25157825
- Tmod1 (tropomodulin 1): (TS12, RNA in situ) PMID:7851652
- Tspan32 (tetraspanin 32): (TS13, RNA in situ) PMID:10950922; (TS12, RNA in situ) PMID:10950922
- Vezf1 (vascular endothelial zinc finger 1): (TS13, RNA in situ) PMID:9986727
- Vps26a (VPS26 retromer complex component A): (TS13, RNA in situ) PMID:1638986
- Zfpm1 (zinc finger protein, multitype 1): (TS13, RNA in situ) PMID:9230307
